microRNA set: Rad6-Rad18 complex (GO:0097505)
Species: Homo sapiens
Database: miEAA, GO Annotations indirect mature

microRNAs (37):
- hsa-let-7a-5p
- hsa-let-7b-5p
- hsa-let-7c-5p
- hsa-let-7d-5p
- hsa-let-7e-5p
- hsa-let-7f-5p
- hsa-let-7g-5p
- hsa-let-7i-5p
- hsa-miR-1226-5p
- hsa-miR-1304-5p
- hsa-miR-1914-3p
- hsa-miR-221-5p
- hsa-miR-3128
- hsa-miR-3129-3p
- hsa-miR-3150b-3p
- hsa-miR-3184-5p
- hsa-miR-3927-3p
- hsa-miR-423-5p
- hsa-miR-4424
- hsa-miR-4458
- hsa-miR-4470
- hsa-miR-4500
- hsa-miR-4650-3p
- hsa-miR-4689
- hsa-miR-4714-5p
- hsa-miR-4784
- hsa-miR-5194
- hsa-miR-5583-5p
- hsa-miR-618
- hsa-miR-6734-5p
- hsa-miR-6738-5p
- hsa-miR-6779-3p
- hsa-miR-6831-5p
- hsa-miR-6834-5p
- hsa-miR-6858-5p
- hsa-miR-8073
- hsa-miR-98-5p
